# Pancreatic Ductal Cell Pancreas CL:0002079

Organism: Mus musculus
Source: Enrichr library Tabula Muris
Set type: marker genes of a cell type
Resource: https://tabula-muris.ds.czbiohub.org/

Genes (85):
Muc1, Sphk1, Tstd1, Ngf, Pdgfc, Tnfrsf19, Efhd1, Igfbpl1, Fgfr3, Evc, Cryab, Gsta3, Shank2, Ppp1r1b, Casp12, Bche, Wfdc2, Nfib, Crp, Pik3ap1, Fermt1, Cldn10, Slc5a1, Spp1, Rhov,
Krt19, Cp, Vtcn1, Olfml2a, Tmem171, Aif1l, Ptgr1, Wfdc3, Angpt1, Sox9, Hpn, Mmd2, Fads3, Palmd, Gsta4, Cat, Krt23, Dpysl4, Prelp, Fmo2, St3gal4, Stat4, Slc28a3, Fads2, Hhex,
Slc15a2, Onecut1, Habp2, Scara3, Gja1, Cldn8, Kcnq1, Apoc1, Tinagl1, Sema5a, Apcs, Gas6, Slc39a4, Fgfr2, Adamts16, Pkhd1, Pigr, Tmem229a, Enc1, Kcne3, Tns1, Gjb1, Cdc42ep1, Col18a1, Mgst1,
Ddit4l, Cftr, Sh2d4a, Kcnn4, Tgm2, Sult1a1, Anxa13, Clmn, Hs6st2, Fgfr4
